Relations of Homo sapiens NEK4 in curated interaction databases, through Pathway Commons

NEK4 interacts with AARS1 (IntAct/BioGRID) [PMID 25798074]; ABCA12 (IntAct/BioGRID) [PMID 25798074]; ABCA13 (IntAct/BioGRID) [PMID 25798074]; ABCA2 (IntAct/BioGRID) [PMID 25798074]; ABCB7 (IntAct/BioGRID) [PMID 25798074]; ABHD4 (IntAct/BioGRID) [PMID 25798074]; ACAN (IntAct/BioGRID) [PMID 25798074]; ACIN1 (IntAct/BioGRID) [PMID 32707033]; ACTA1 (IntAct/BioGRID) [PMID 25798074]; ACTA2 (IntAct/BioGRID) [PMID 25798074]; ACTB (IntAct/BioGRID) [PMID 25798074]; ACTBL2 (IntAct/BioGRID) [PMID 25798074]; ACTC1 (IntAct/BioGRID) [PMID 25798074]; ACTG1 (IntAct/BioGRID) [PMID 25798074]; ACTG2 (IntAct/BioGRID) [PMID 25798074]; ACTL6A (IntAct/BioGRID) [PMID 25798074]; ACTN4 (IntAct/BioGRID) [PMID 25798074]; ACTR1A (IntAct/BioGRID) [PMID 25798074]; ADAMTS20 (IntAct/BioGRID) [PMID 25798074]; ADAMTS6 (IntAct/BioGRID) [PMID 25798074]; ADGRB1 (IntAct/BioGRID) [PMID 25798074]; AGAP11 (IntAct) [PMID 25798074]; AGAP4 (IntAct/BioGRID) [PMID 25798074]; AGAP5 (IntAct/BioGRID) [PMID 25798074]; AGAP7P (IntAct/BioGRID) [PMID 25798074].
NEK4 interacts with AGTPBP1 (IntAct/BioGRID) [PMID 25798074]; AHCTF1 (IntAct/BioGRID) [PMID 25798074]; AHSG (IntAct/BioGRID) [PMID 25798074]; AIFM1 (IntAct/BioGRID) [PMID 25798074]; AKAP8L (IntAct/BioGRID) [PMID 25798074]; ALDOC (IntAct/BioGRID) [PMID 25798074]; ALLC (IntAct/BioGRID) [PMID 25798074]; ALPK2 (IntAct/BioGRID) [PMID 25798074]; ANKFY1 (IntAct/BioGRID) [PMID 25798074]; ANKRD28 (IntAct/BioGRID) [PMID 24255178]; AP3B2 (IntAct/BioGRID) [PMID 25798074]; APC2 (IntAct/BioGRID) [PMID 25798074]; APOB (IntAct/BioGRID) [PMID 25798074]; ARHGAP23 (IntAct/BioGRID) [PMID 25798074]; ARHGAP35 (IntAct/BioGRID) [PMID 25798074]; ARHGAP6 (IntAct/BioGRID) [PMID 25798074]; ARHGEF3 (IntAct/BioGRID) [PMID 25798074]; ASXL3 (IntAct/BioGRID) [PMID 25798074]; ATG2B (IntAct/BioGRID) [PMID 25798074]; ATP2A3 (IntAct/BioGRID) [PMID 25798074]; ATP5F1A (IntAct/BioGRID) [PMID 25798074]; ATP5F1B (IntAct/BioGRID) [PMID 25798074]; ATP5F1C (IntAct/BioGRID) [PMID 25798074]; ATP5PF (IntAct/BioGRID) [PMID 25798074]; ATP6AP2 (IntAct/BioGRID) [PMID 25798074].
NEK4 interacts with ATPAF2 (IntAct/BioGRID) [PMID 25798074]; BAG2 (IntAct/BioGRID) [PMID 25798074]; BCL11B (IntAct/BioGRID) [PMID 25798074]; BCLAF1 (IntAct/BioGRID) [PMID 25798074]; BLM (IntAct/BioGRID) [PMID 27173435]; BLTP1 (IntAct/BioGRID) [PMID 25798074]; BMAL1 (IntAct/BioGRID) [PMID 25798074]; BMP15 (IntAct/BioGRID) [PMID 25798074]; BZW2 (IntAct/BioGRID) [PMID 25798074]; C21orf58 (IntAct/BioGRID) [PMID 25798074]; C4BPB (IntAct/BioGRID) [PMID 26186194, 28514442, 33961781]; C7orf50 (IntAct/BioGRID) [PMID 25798074]; CACNA1H (IntAct/BioGRID) [PMID 25798074]; CACNB1 (IntAct/BioGRID) [PMID 25798074]; CACNB2 (IntAct/BioGRID) [PMID 25798074]; CAD (IntAct/BioGRID) [PMID 25798074]; CADPS (IntAct/BioGRID) [PMID 25798074]; CALU (IntAct/BioGRID) [PMID 25798074]; CAMSAP3 (IntAct/BioGRID) [PMID 25798074]; CANX (IntAct/BioGRID) [PMID 25798074]; CAP1 (IntAct/BioGRID) [PMID 25798074]; CAPN15 (IntAct/BioGRID) [PMID 25798074]; CAPZA1 (IntAct/BioGRID) [PMID 25798074]; CBR3 (IntAct/BioGRID) [PMID 25798074]; CCAR2 (IntAct/BioGRID) [PMID 25798074].
NEK4 interacts with CCDC136 (IntAct/BioGRID) [PMID 25798074]; CCDC88A (IntAct/BioGRID) [PMID 25798074]; CCDC88C (IntAct/BioGRID) [PMID 25798074]; CCT4 (IntAct/BioGRID) [PMID 25798074]; CCT5 (IntAct/BioGRID) [PMID 25798074]; CD79A (IntAct/BioGRID) [PMID 28514442, 33961781]; CDC37 (IntAct/BioGRID) [PMID 32707033]; CDC5L (IntAct/BioGRID) [PMID 25798074]; CDK1 (IntAct/BioGRID) [PMID 32707033]; CELSR3 (IntAct/BioGRID) [PMID 25798074]; CERT1 (IntAct/BioGRID) [PMID 25798074]; CHCHD4 (IntAct/BioGRID) [PMID 25798074]; CHRM3 (IntAct/BioGRID) [PMID 25798074]; CHUK (IntAct/BioGRID) [PMID 25798074]; CIMIP2A (IntAct/BioGRID) [PMID 25798074]; CKAP2 (BioGRID) [PMID 25798074]; CLNS1A (IntAct/BioGRID) [PMID 25798074]; CLPB (IntAct/BioGRID) [PMID 32707033]; CLTC (IntAct/BioGRID) [PMID 25798074]; CMTM1 (IntAct/BioGRID) [PMID 25798074]; CNGB3 (IntAct/BioGRID) [PMID 25798074]; COL5A3 (IntAct/BioGRID) [PMID 25798074]; COL6A3 (IntAct/BioGRID) [PMID 25798074]; COPB1 (IntAct/BioGRID) [PMID 32707033]; COPRS (IntAct/BioGRID) [PMID 25798074].
NEK4 interacts with CORO1C (IntAct/BioGRID) [PMID 25798074]; COX10 (IntAct/BioGRID) [PMID 25798074]; CPA5 (IntAct/BioGRID) [PMID 25798074]; CPNE9 (IntAct/BioGRID) [PMID 25798074]; CPSF1 (IntAct/BioGRID) [PMID 25798074]; CPSF4 (IntAct/BioGRID) [PMID 25798074]; CPSF6 (IntAct/BioGRID) [PMID 25798074]; CRCP (IntAct/BioGRID) [PMID 25798074]; CSMD3 (IntAct/BioGRID) [PMID 25798074]; CTDSP2 (IntAct/BioGRID) [PMID 26186194, 28514442]; CTNNA1 (IntAct/BioGRID) [PMID 27173435]; CTTNBP2NL (IntAct/BioGRID) [PMID 25798074]; CUL4B (IntAct/BioGRID) [PMID 32707033]; DCAF7 (IntAct/BioGRID) [PMID 25798074]; DCAF8 (IntAct/BioGRID) [PMID 32707033]; DCTN2 (IntAct/BioGRID) [PMID 25798074]; DDR2 (IntAct/BioGRID) [PMID 25798074]; DDX17 (IntAct/BioGRID) [PMID 25798074]; DDX21 (IntAct/BioGRID) [PMID 25798074]; DDX43 (IntAct/BioGRID) [PMID 25798074]; DDX50 (IntAct/BioGRID) [PMID 25798074]; DEFB130A (IntAct/BioGRID) [PMID 25798074]; DEFB130B (IntAct/BioGRID) [PMID 25798074]; DEGS2 (BioGRID) [PMID 25798074]; DGKD (IntAct/BioGRID) [PMID 25798074].
NEK4 interacts with DHX15 (IntAct/BioGRID) [PMID 25798074]; DHX9 (IntAct/BioGRID) [PMID 25798074]; DNAAF2 (IntAct/BioGRID) [PMID 25798074]; DNAJA2 (IntAct/BioGRID) [PMID 25798074, 33961781]; DNAJB1 (IntAct/BioGRID) [PMID 32707033]; DNAJB2 (BioGRID) [PMID 26186194]; DOCK5 (IntAct/BioGRID) [PMID 25798074]; DOK1 (IntAct/BioGRID) [PMID 25798074]; DSE (IntAct/BioGRID) [PMID 25798074]; DSG4 (IntAct/BioGRID) [PMID 25798074]; DST (IntAct/BioGRID) [PMID 25798074]; DUSP26 (IntAct/BioGRID) [PMID 25798074]; DYNC1LI2 (IntAct/BioGRID) [PMID 25798074]; DYRK3 (IntAct/BioGRID) [PMID 25798074]; E2F8 (IntAct/BioGRID) [PMID 25798074]; EBNA1BP2 (IntAct/BioGRID) [PMID 25798074]; EEF1A1 (IntAct/BioGRID) [PMID 25798074]; EEF1B2 (IntAct/BioGRID) [PMID 25798074]; EEF1D (IntAct/BioGRID) [PMID 25798074]; EEF2 (IntAct/BioGRID) [PMID 25798074]; EFTUD2 (IntAct/BioGRID) [PMID 25798074]; EIF2AK3 (IntAct/BioGRID) [PMID 25798074]; EIF2S3 (IntAct/BioGRID) [PMID 25798074]; EIF5A2 (IntAct/BioGRID) [PMID 25798074]; ELAVL1 (IntAct/BioGRID) [PMID 25798074].
NEK4 interacts with ELMOD2 (IntAct/BioGRID) [PMID 25798074]; EMD (IntAct/BioGRID) [PMID 25798074]; EMSY (IntAct/BioGRID) [PMID 25798074]; ENAM (IntAct/BioGRID) [PMID 25798074]; ENO1 (IntAct/BioGRID) [PMID 25798074]; EPB41L5 (IntAct/BioGRID) [PMID 25798074]; ERCC6 (IntAct/BioGRID) [PMID 25798074]; ERLEC1 (IntAct/BioGRID) [PMID 25798074]; ERLIN2 (IntAct/BioGRID) [PMID 25798074]; FAM186B (IntAct/BioGRID) [PMID 25798074]; FAM83C (IntAct/BioGRID) [PMID 25798074]; FAT4 (IntAct/BioGRID) [PMID 25798074]; FEN1 (IntAct/BioGRID) [PMID 25798074]; FGG (IntAct/BioGRID) [PMID 25798074]; FKBP5 (IntAct/BioGRID) [PMID 32707033, 35271311]; FOXD3 (IntAct/BioGRID) [PMID 25798074]; FOXP2 (IntAct/BioGRID) [PMID 25798074]; FRAS1 (IntAct/BioGRID) [PMID 25798074]; FRMPD4 (IntAct/BioGRID) [PMID 25798074]; FTL (BioGRID) [PMID 33961781]; GLMP (IntAct/BioGRID) [PMID 28514442, 33961781]; GOLGA5 (IntAct/BioGRID) [PMID 25798074]; GPATCH11 (IntAct/BioGRID) [PMID 25798074]; GREB1L (IntAct/BioGRID) [PMID 25798074]; H2AC1 (IntAct/BioGRID) [PMID 25798074].
NEK4 interacts with H2AC11 (IntAct/BioGRID) [PMID 25798074]; H2AC12 (IntAct/BioGRID) [PMID 25798074]; H2AC13 (IntAct/BioGRID) [PMID 25798074]; H2AC14 (IntAct/BioGRID) [PMID 25798074]; H2AC15 (IntAct/BioGRID) [PMID 25798074]; H2AC16 (IntAct/BioGRID) [PMID 25798074]; H2AC17 (IntAct/BioGRID) [PMID 25798074]; H2AC18 (IntAct/BioGRID) [PMID 25798074]; H2AC19 (IntAct/BioGRID) [PMID 25798074]; H2AC20 (IntAct/BioGRID) [PMID 25798074]; H2AC21 (IntAct/BioGRID) [PMID 25798074]; H2AC25 (IntAct/BioGRID) [PMID 25798074]; H2AC4 (IntAct/BioGRID) [PMID 25798074]; H2AC6 (IntAct/BioGRID) [PMID 25798074]; H2AC7 (IntAct/BioGRID) [PMID 25798074]; H2AC8 (IntAct/BioGRID) [PMID 25798074]; H2AJ (IntAct/BioGRID) [PMID 25798074]; H2AX (IntAct/BioGRID) [PMID 25798074]; H2AZ1 (IntAct/BioGRID) [PMID 25798074]; H2AZ2 (IntAct/BioGRID) [PMID 25798074]; HACE1 (IntAct/BioGRID) [PMID 25798074]; HAT1 (IntAct/BioGRID) [PMID 25798074]; HCFC1 (IntAct/BioGRID) [PMID 25798074]; HECTD1 (IntAct/BioGRID) [PMID 25798074]; HELB (IntAct/BioGRID) [PMID 25798074].
NEK4 interacts with HEPN1 (IntAct/BioGRID) [PMID 25798074]; HERC2 (IntAct/BioGRID) [PMID 25798074]; HLA-B (BioGRID) [PMID 26186194]; HLA-C (IntAct/BioGRID) [PMID 26186194, 28514442, 33961781]; HLA-DRA (BioGRID) [PMID 33961781]; HLA-E (IntAct/BioGRID) [PMID 26186194, 28514442, 33961781]; HMGN1 (IntAct/BioGRID) [PMID 25798074]; HNF4A (BIND) [PMID 14988562]; HNRNPA0 (IntAct/BioGRID) [PMID 25798074]; HNRNPA1 (IntAct/BioGRID) [PMID 25798074]; HNRNPA2B1 (IntAct/BioGRID) [PMID 25798074]; HNRNPA3 (IntAct/BioGRID) [PMID 25798074]; HNRNPC (IntAct/BioGRID) [PMID 25798074]; HNRNPCL2 (BioGRID) [PMID 33961781]; HNRNPD (IntAct/BioGRID) [PMID 25798074]; HNRNPF (IntAct/BioGRID) [PMID 25798074]; HNRNPH1 (IntAct/BioGRID) [PMID 25798074]; HNRNPL (IntAct/BioGRID) [PMID 25798074]; HNRNPM (IntAct/BioGRID) [PMID 25798074]; HNRNPR (IntAct/BioGRID) [PMID 25798074]; HNRNPUL1 (IntAct/BioGRID) [PMID 25798074]; HP1BP3 (IntAct/BioGRID) [PMID 25798074]; HRNR (IntAct/BioGRID) [PMID 25798074]; HSD17B10 (IntAct/BioGRID) [PMID 25798074]; HSP90AA1 (IntAct/BioGRID) [PMID 25798074, 32707033].
NEK4 interacts with HSP90AB1 (IntAct/BioGRID) [PMID 25798074, 32707033]; HSP90AB2P (IntAct/BioGRID) [PMID 27173435]; HSP90AB3P (IntAct/BioGRID) [PMID 27173435]; HSPA1L (IntAct/BioGRID) [PMID 25798074]; HSPA2 (IntAct/BioGRID) [PMID 25798074]; HSPA6 (IntAct/BioGRID) [PMID 25798074]; HSPA9 (IntAct/BioGRID) [PMID 25798074]; HYAL4 (IntAct/BioGRID) [PMID 25798074]; IFT172 (IntAct/BioGRID) [PMID 25798074]; IGF2BP1 (IntAct/BioGRID) [PMID 25798074]; IGF2BP3 (IntAct/BioGRID) [PMID 25798074]; IGSF1 (IntAct/BioGRID) [PMID 25798074]; ILF2 (IntAct/BioGRID) [PMID 25798074]; ILF3 (IntAct/BioGRID) [PMID 25798074]; IMMT (IntAct/BioGRID) [PMID 25798074]; INTS11 (IntAct/BioGRID) [PMID 25798074]; IQCH (IntAct/BioGRID) [PMID 25798074]; IRS4 (IntAct/BioGRID) [PMID 25798074]; ISLR (IntAct/BioGRID) [PMID 26186194, 28514442, 33961781]; ITGB4 (IntAct/BioGRID) [PMID 25798074]; JPH1 (IntAct/BioGRID) [PMID 25798074]; JUNB (IntAct/BioGRID) [PMID 25798074]; KCNH7 (IntAct/BioGRID) [PMID 25798074]; KDM2B (IntAct/BioGRID) [PMID 25798074]; KHSRP (IntAct/BioGRID) [PMID 25798074].
NEK4 interacts with KIAA1217 (IntAct/BioGRID) [PMID 25798074]; KIF15 (IntAct/BioGRID) [PMID 25798074]; KIRREL1 (IntAct/BioGRID) [PMID 25798074]; KLHL1 (IntAct/BioGRID) [PMID 25798074]; KLHL18 (IntAct/BioGRID) [PMID 25798074]; KLHL21 (IntAct/BioGRID) [PMID 25798074]; KLK1 (BioGRID) [PMID 33961781]; KPNB1 (IntAct/BioGRID) [PMID 25798074]; L3HYPDH (IntAct/BioGRID) [PMID 25798074]; LAMP3 (IntAct/BioGRID) [PMID 28514442, 33961781]; LGALS3BP (IntAct/BioGRID) [PMID 25798074]; LGSN (IntAct/BioGRID) [PMID 25798074]; LIMA1 (IntAct/BioGRID) [PMID 25798074]; LINC00269 (IntAct) [PMID 25798074]; LIPG (IntAct/BioGRID) [PMID 25798074]; LPL (IntAct/BioGRID) [PMID 25798074]; LRRC37B (IntAct/BioGRID) [PMID 25798074]; LRRC42 (IntAct/BioGRID) [PMID 25798074]; LRRK2 (IntAct/BioGRID) [PMID 25798074]; MAGEA10 (IntAct/BioGRID) [PMID 25798074]; MAP1B (IntAct/BioGRID) [PMID 25798074]; MAP3K7 (IntAct/BioGRID) [PMID 25798074]; MAP4 (IntAct/BioGRID) [PMID 25798074]; MAPK8 (IntAct/BioGRID) [PMID 25798074]; MAPRE1 (BioGRID) [PMID 34079125].
NEK4 interacts with MAPRE3 (BioGRID) [PMID 34079125]; MARK1 (IntAct/BioGRID) [PMID 25798074]; MATR3 (IntAct/BioGRID) [PMID 25798074]; MCM3 (IntAct/BioGRID) [PMID 25798074]; MCM4 (IntAct/BioGRID) [PMID 25798074]; MCM5 (IntAct/BioGRID) [PMID 25798074]; MDC1 (IntAct/BioGRID) [PMID 25798074]; MED14 (IntAct/BioGRID) [PMID 25798074]; MEOX1 (IntAct/BioGRID) [PMID 25798074]; MFN1 (IntAct/BioGRID) [PMID 25798074]; MINDY2 (IntAct/BioGRID) [PMID 25798074]; MMP1 (IntAct/BioGRID) [PMID 25798074]; MRPL23 (IntAct/BioGRID) [PMID 25798074]; MSRA (IntAct/BioGRID) [PMID 25798074]; MTERF1 (IntAct/BioGRID) [PMID 25798074]; MTR (IntAct/BioGRID) [PMID 32707033]; MYBBP1A (IntAct/BioGRID) [PMID 25798074]; MYH9 (IntAct/BioGRID) [PMID 25798074]; MYL12A (IntAct/BioGRID) [PMID 25798074]; MYL6 (IntAct/BioGRID) [PMID 25798074]; MYO6 (IntAct/BioGRID) [PMID 25798074]; MYO7A (IntAct/BioGRID) [PMID 25798074]; NAGA (IntAct/BioGRID) [PMID 25798074]; NAP1L1 (IntAct/BioGRID) [PMID 25798074]; NBPF1 (IntAct/BioGRID) [PMID 25798074].
NEK4 interacts with NBPF10 (IntAct/BioGRID) [PMID 25798074]; NBPF11 (IntAct/BioGRID) [PMID 25798074]; NBPF12 (IntAct/BioGRID) [PMID 25798074]; NBPF14 (IntAct/BioGRID) [PMID 25798074]; NBPF15 (IntAct/BioGRID) [PMID 25798074]; NBPF8 (IntAct/BioGRID) [PMID 25798074]; NBPF9 (BioGRID) [PMID 25798074]; NDUFS1 (IntAct/BioGRID) [PMID 25798074]; NEB (IntAct/BioGRID) [PMID 25798074]; NEFH (IntAct/BioGRID) [PMID 25798074]; NID1 (IntAct/BioGRID) [PMID 25798074]; NLRP1 (IntAct/BioGRID) [PMID 25798074]; NLRP14 (IntAct/BioGRID) [PMID 25798074]; NONO (IntAct/BioGRID) [PMID 25798074]; NOP2 (IntAct/BioGRID) [PMID 25798074]; NOP56 (IntAct/BioGRID) [PMID 25798074]; NPHP4 (IntAct/BioGRID) [PMID 27173435]; NR3C1 (BioGRID) [PMID 31182584]; NRCAM (IntAct/BioGRID) [PMID 25798074]; NRG1 (BioGRID) [PMID 26186194, 33961781]; NSMAF (IntAct/BioGRID) [PMID 25798074]; NUP98 (IntAct/BioGRID) [PMID 25798074]; OMG (IntAct/BioGRID) [PMID 25798074]; OR4A16 (IntAct/BioGRID) [PMID 25798074]; OR7G1 (IntAct/BioGRID) [PMID 25798074].
NEK4 interacts with OSMR (IntAct/BioGRID) [PMID 25798074]; OTUD4 (IntAct/BioGRID) [PMID 25798074]; OXSM (IntAct/BioGRID) [PMID 25798074]; P4HB (IntAct/BioGRID) [PMID 25798074]; PABPC4 (IntAct/BioGRID) [PMID 25798074]; PALB2 (IntAct/BioGRID) [PMID 25798074]; PAPOLA (IntAct/BioGRID) [PMID 25798074]; PARP1 (IntAct/BioGRID) [PMID 25798074]; PARPBP (IntAct/BioGRID) [PMID 25798074]; PCBP1 (IntAct/BioGRID) [PMID 25798074]; PCBP2 (IntAct/BioGRID) [PMID 25798074]; PCDHA12 (IntAct/BioGRID) [PMID 28514442, 33961781]; PCDHB11 (IntAct/BioGRID) [PMID 28514442]; PCDHGB1 (IntAct/BioGRID) [PMID 28514442]; PCDHGC5 (IntAct/BioGRID) [PMID 25798074]; PCNA (IntAct/BioGRID) [PMID 25798074]; PDGFRA (IntAct/BioGRID) [PMID 25798074, 33961781]; PDIA3 (IntAct/BioGRID) [PMID 25798074]; PFKFB2 (IntAct/BioGRID) [PMID 25798074]; PFKFB3 (IntAct/BioGRID) [PMID 25798074]; PFKL (IntAct/BioGRID) [PMID 25798074]; PGAM5 (IntAct/BioGRID) [PMID 25798074]; PGD (IntAct/BioGRID) [PMID 25798074]; PGM2 (IntAct/BioGRID) [PMID 25798074]; PGRMC1 (IntAct/BioGRID) [PMID 32707033].
NEK4 interacts with PHC2 (IntAct/BioGRID) [PMID 25798074]; PIPSL (BioGRID) [PMID 33961781]; PIWIL4 (IntAct/BioGRID) [PMID 25798074]; PKM (IntAct/BioGRID) [PMID 25798074]; PLA2G6 (IntAct/BioGRID) [PMID 25798074]; PLAUR (IntAct/BioGRID) [PMID 26186194, 28514442, 33961781]; PLEKHA4 (BioGRID) [PMID 31091453]; PLOD3 (IntAct/BioGRID) [PMID 25798074]; PML (IntAct/BioGRID) [PMID 25798074]; POLR2C (IntAct/BioGRID) [PMID 32707033]; POTEE (IntAct/BioGRID) [PMID 25798074]; POTEF (IntAct/BioGRID) [PMID 25798074]; POTEKP (IntAct/BioGRID) [PMID 25798074]; PPM1B (IntAct/BioGRID) [PMID 25798074]; PPP1CC (IntAct/BioGRID) [PMID 25798074]; PPP2CB (IntAct/BioGRID) [PMID 25798074]; PRDX1 (IntAct/BioGRID) [PMID 25798074]; PRKAB1 (IntAct/BioGRID) [PMID 28514442, 33961781]; PRKDC (IntAct/BioGRID) [PMID 25798074]; PRP4K (IntAct/BioGRID) [PMID 25798074]; PRPF19 (IntAct/BioGRID) [PMID 25798074]; PRPF31 (IntAct/BioGRID) [PMID 25798074]; PRR12 (IntAct/BioGRID) [PMID 25798074]; PSG6 (IntAct/BioGRID) [PMID 25798074]; PSMA1 (IntAct/BioGRID) [PMID 25798074].
NEK4 interacts with PSMA2 (IntAct/BioGRID) [PMID 25798074]; PSMA4 (IntAct/BioGRID) [PMID 25798074]; PSMA7 (IntAct/BioGRID) [PMID 25798074]; PSMD3 (IntAct/BioGRID) [PMID 25798074]; PTGES3 (BioGRID) [PMID 33961781, 35271311]; QPCT (IntAct/BioGRID) [PMID 25798074]; QSOX1 (IntAct/BioGRID) [PMID 25798074]; RAB43 (IntAct/BioGRID) [PMID 25798074]; RABGGTA (IntAct/BioGRID) [PMID 25798074]; RACK1 (IntAct/BioGRID) [PMID 25798074, 32707033]; RALY (IntAct/BioGRID) [PMID 32707033]; RAMP2 (BioGRID) [PMID 33961781]; RBBP4 (IntAct/BioGRID) [PMID 25798074]; RBKS (IntAct/BioGRID) [PMID 25798074]; RBL1 (IntAct/BioGRID) [PMID 25798074]; RBM10 (IntAct/BioGRID) [PMID 25798074]; RBM17 (IntAct/BioGRID) [PMID 25798074]; RBM39 (IntAct/BioGRID) [PMID 25798074]; RBM4 (IntAct/BioGRID) [PMID 25798074]; RBMXL1 (IntAct/BioGRID) [PMID 25798074]; RCOR3 (IntAct/BioGRID) [PMID 25798074]; REG1A (IntAct/BioGRID) [PMID 25798074]; RGPD3 (IntAct/BioGRID) [PMID 25798074]; RGPD5 (IntAct/BioGRID) [PMID 25798074]; RGPD6 (IntAct/BioGRID) [PMID 25798074].
NEK4 interacts with RGPD8 (IntAct/BioGRID) [PMID 25798074]; RIOK1 (IntAct/BioGRID) [PMID 25798074]; RPGR (IntAct/BioGRID) [PMID 27173435]; RPGRIP1 (IntAct/BioGRID) [PMID 26638075, 27173435]; RPGRIP1L (IntAct/BioGRID) [PMID 25798074, 26638075, 27173435]; RPL10 (IntAct/BioGRID) [PMID 25798074]; RPL10A (IntAct/BioGRID) [PMID 25798074]; RPL11 (IntAct/BioGRID) [PMID 25798074]; RPL12 (IntAct/BioGRID) [PMID 25798074]; RPL13AP3 (IntAct) [PMID 25798074]; RPL15 (IntAct/BioGRID) [PMID 25798074]; RPL21 (IntAct/BioGRID) [PMID 25798074]; RPL22 (IntAct/BioGRID) [PMID 25798074]; RPL23A (IntAct/BioGRID) [PMID 25798074]; RPL24 (IntAct/BioGRID) [PMID 25798074]; RPL27 (IntAct/BioGRID) [PMID 25798074]; RPL27A (IntAct/BioGRID) [PMID 25798074]; RPL3 (IntAct/BioGRID) [PMID 25798074]; RPL32 (IntAct/BioGRID) [PMID 25798074]; RPL34 (IntAct/BioGRID) [PMID 25798074]; RPL35 (IntAct/BioGRID) [PMID 25798074]; RPL35A (IntAct/BioGRID) [PMID 25798074]; RPL36A (IntAct/BioGRID) [PMID 25798074]; RPL5 (IntAct/BioGRID) [PMID 25798074]; RPL7 (IntAct/BioGRID) [PMID 25798074].
NEK4 interacts with RPL8 (IntAct/BioGRID) [PMID 25798074]; RPLP0P6 (IntAct/BioGRID) [PMID 25798074]; RPLP1 (IntAct/BioGRID) [PMID 25798074]; RPN1 (IntAct/BioGRID) [PMID 25798074]; RPS12 (IntAct/BioGRID) [PMID 25798074]; RPS13 (IntAct/BioGRID) [PMID 25798074]; RPS14 (IntAct/BioGRID) [PMID 25798074]; RPS16 (IntAct/BioGRID) [PMID 25798074]; RPS17 (BioGRID) [PMID 25798074]; RPS18 (IntAct/BioGRID) [PMID 25798074]; RPS2 (IntAct/BioGRID) [PMID 25798074]; RPS20 (IntAct/BioGRID) [PMID 25798074]; RPS21 (IntAct/BioGRID) [PMID 25798074]; RPS23 (IntAct/BioGRID) [PMID 25798074]; RPS24 (IntAct/BioGRID) [PMID 25798074]; RPS25 (IntAct/BioGRID) [PMID 25798074]; RPS27 (IntAct/BioGRID) [PMID 25798074]; RPS27A (IntAct/BioGRID) [PMID 25798074]; RPS3 (IntAct/BioGRID) [PMID 25798074]; RPS3A (IntAct) [PMID 25798074]; RPS4X (IntAct/BioGRID) [PMID 25798074]; RPS5 (IntAct/BioGRID) [PMID 25798074]; RPS9 (IntAct/BioGRID) [PMID 25798074]; RPSA (IntAct/BioGRID) [PMID 25798074]; RRP1B (IntAct/BioGRID) [PMID 25798074].
NEK4 interacts with RTRAF (IntAct) [PMID 25798074]; RUVBL1 (IntAct/BioGRID) [PMID 25798074]; RUVBL2 (IntAct/BioGRID) [PMID 25798074]; SCGB2A2 (IntAct/BioGRID) [PMID 25798074]; SCIN (IntAct/BioGRID) [PMID 25798074]; SDF4 (IntAct/BioGRID) [PMID 26186194, 28514442, 33961781]; SEPHS2 (IntAct/BioGRID) [PMID 25798074]; SERBP1 (IntAct/BioGRID) [PMID 25798074]; SETBP1 (IntAct/BioGRID) [PMID 25798074]; SETMAR (IntAct/BioGRID) [PMID 25798074]; SF3A2 (IntAct/BioGRID) [PMID 25798074]; SF3B1 (IntAct/BioGRID) [PMID 25798074]; SF3B2 (IntAct/BioGRID) [PMID 25798074]; SF3B3 (IntAct/BioGRID) [PMID 25798074]; SF3B4 (IntAct/BioGRID) [PMID 25798074]; SF3B5 (IntAct/BioGRID) [PMID 25798074]; SFN (IntAct/BioGRID) [PMID 32707033]; SFPQ (IntAct/BioGRID) [PMID 25798074]; SH2D3C (IntAct/BioGRID) [PMID 25798074]; SH3PXD2A (IntAct/BioGRID) [PMID 25798074]; SHANK1 (IntAct/BioGRID) [PMID 25798074]; SIDT1 (IntAct/BioGRID) [PMID 25798074]; SKAP1 (IntAct/BioGRID) [PMID 26186194, 28514442, 33961781]; SKIC8 (IntAct/BioGRID) [PMID 25798074]; SLC18A1 (IntAct/BioGRID) [PMID 28514442, 33961781].
NEK4 interacts with SLC1A4 (IntAct/BioGRID) [PMID 25798074]; SLC22A5 (IntAct/BioGRID) [PMID 25798074]; SLC25A11 (IntAct/BioGRID) [PMID 25798074]; SLC25A13 (IntAct/BioGRID) [PMID 25798074]; SLC25A3 (IntAct/BioGRID) [PMID 25798074]; SLC25A4 (IntAct/BioGRID) [PMID 27173435]; SLC25A5 (IntAct/BioGRID) [PMID 25798074]; SLC25A6 (IntAct/BioGRID) [PMID 25798074]; SLC39A10 (IntAct/BioGRID) [PMID 25798074]; SMC3 (IntAct/BioGRID) [PMID 32707033]; SMCHD1 (IntAct/BioGRID) [PMID 25798074]; SMG6 (IntAct/BioGRID) [PMID 25798074]; SNRNP200 (IntAct/BioGRID) [PMID 25798074]; SNRPD1 (IntAct/BioGRID) [PMID 25798074]; SNRPD2 (IntAct/BioGRID) [PMID 25798074]; SNRPD3 (IntAct/BioGRID) [PMID 25798074]; SNRPE (IntAct/BioGRID) [PMID 25798074]; SPACA1 (IntAct/BioGRID) [PMID 26186194, 28514442, 33961781]; SPAG17 (IntAct/BioGRID) [PMID 25798074]; SPMIP2 (IntAct/BioGRID) [PMID 25798074]; SPTAN1 (IntAct/BioGRID) [PMID 25798074]; SRP9 (IntAct/BioGRID) [PMID 25798074]; SRPK1 (IntAct/BioGRID) [PMID 25798074]; SRRM2 (IntAct/BioGRID) [PMID 25798074]; SRSF1 (IntAct/BioGRID) [PMID 25798074].
NEK4 interacts with SRSF2 (IntAct/BioGRID) [PMID 25798074]; SSB (IntAct/BioGRID) [PMID 25798074]; SSBP1 (IntAct/BioGRID) [PMID 25798074]; SSR2 (BioGRID) [PMID 33961781]; STARD9 (IntAct/BioGRID) [PMID 25798074]; STK24 (IntAct/BioGRID) [PMID 25798074]; STRAP (IntAct/BioGRID) [PMID 25798074]; STRIP2 (IntAct/BioGRID) [PMID 25798074]; STUB1 (IntAct/BioGRID) [PMID 25798074]; SYNCRIP (IntAct/BioGRID) [PMID 25798074]; SYNPO (IntAct/BioGRID) [PMID 25798074]; SYNRG (IntAct/BioGRID) [PMID 25798074]; SYT15 (IntAct/BioGRID) [PMID 25798074]; SYT15B (BioGRID) [PMID 25798074]; TAF1 (BIND) [PMID 12808131]; TAF7L (IntAct/BioGRID) [PMID 25798074]; TBC1D12 (IntAct/BioGRID) [PMID 25798074]; TCP1 (BioGRID) [PMID 25798074]; TCP11L2 (IntAct/BioGRID) [PMID 25798074]; TECTA (IntAct/BioGRID) [PMID 25798074]; TENM1 (IntAct/BioGRID) [PMID 25798074]; TENT4B (IntAct/BioGRID) [PMID 25798074]; TGOLN2 (BioGRID) [PMID 35696571]; THBS1 (IntAct/BioGRID) [PMID 25798074]; TIMELESS (IntAct/BioGRID) [PMID 25798074].
NEK4 interacts with TIMM50 (IntAct/BioGRID) [PMID 25798074]; TMEM200C (IntAct/BioGRID) [PMID 25798074]; TMEM74 (BioGRID) [PMID 33961781]; TMEM86A (IntAct/BioGRID) [PMID 25798074]; TMPO (IntAct/BioGRID) [PMID 25798074]; TNFAIP2 (IntAct/BioGRID) [PMID 25798074]; TNFRSF19 (IntAct/BioGRID) [PMID 25798074]; TOP1 (IntAct/BioGRID) [PMID 25798074]; TRAK2 (IntAct/BioGRID) [PMID 25798074]; TRAP1 (IntAct/BioGRID) [PMID 25798074]; TRIM28 (IntAct/BioGRID) [PMID 25798074]; TRIM36 (BioGRID) [PMID 34079125]; TRIO (IntAct/BioGRID) [PMID 25798074]; TTC16 (IntAct/BioGRID) [PMID 25798074]; TTC21B (IntAct/BioGRID) [PMID 25798074]; TTC28 (IntAct/BioGRID) [PMID 25798074]; TTC33 (IntAct/BioGRID) [PMID 25798074]; TUBA1A (IntAct/BioGRID) [PMID 25798074]; TUBA1B (IntAct/BioGRID) [PMID 25798074]; TUBA3C (IntAct/BioGRID) [PMID 25798074, 27173435]; TUBA3D (IntAct) [PMID 25798074, 27173435]; TUBA3E (IntAct/BioGRID) [PMID 25798074]; TUBA4A (IntAct/BioGRID) [PMID 25798074]; TUBA8 (IntAct/BioGRID) [PMID 25798074]; TUBAL3 (IntAct/BioGRID) [PMID 25798074].
NEK4 interacts with TUBB (BioGRID) [PMID 25798074]; TUBB1 (IntAct/BioGRID) [PMID 27173435]; TUBB2A (IntAct/BioGRID) [PMID 25798074]; TUBB2B (IntAct/BioGRID) [PMID 25798074]; TUBB3 (IntAct/BioGRID) [PMID 25798074]; TUBB4A (IntAct/BioGRID) [PMID 25798074]; TUBB4B (IntAct/BioGRID) [PMID 25798074]; TUBGCP5 (IntAct/BioGRID) [PMID 25798074]; TUFM (IntAct/BioGRID) [PMID 25798074, 32707033]; TXNDC15 (IntAct/BioGRID) [PMID 26186194, 28514442, 33961781]; U2SURP (IntAct/BioGRID) [PMID 25798074]; UBE2E1 (IntAct/BioGRID) [PMID 25798074]; UEVLD (IntAct/BioGRID) [PMID 25798074]; UGT2A3 (IntAct/BioGRID) [PMID 25798074]; UGT8 (IntAct/BioGRID) [PMID 25798074]; UPK1A (IntAct/BioGRID) [PMID 25798074]; UQCRC2 (IntAct) [PMID 25798074]; USPL1 (IntAct/BioGRID) [PMID 25798074]; VIM (IntAct/BioGRID) [PMID 25798074]; VIRMA (BioGRID) [PMID 29507755]; VPS18 (IntAct/BioGRID) [PMID 25798074]; WDR75 (IntAct/BioGRID) [PMID 25798074]; WHRN (IntAct/BioGRID) [PMID 25798074]; XPO1 (BioGRID) [PMID 26673895]; XRCC6 (IntAct/BioGRID) [PMID 25798074].
NEK4 interacts with XRN1 (IntAct/BioGRID) [PMID 25798074]; YBX2 (IntAct/BioGRID) [PMID 25798074]; YBX3 (IntAct/BioGRID) [PMID 25798074]; YWHAB (IntAct/BioGRID) [PMID 25798074]; YWHAE (IntAct/BioGRID) [PMID 25798074]; YWHAG (IntAct/BioGRID) [PMID 25798074, 36931259]; YWHAZ (IntAct/BioGRID) [PMID 25798074]; ZFP14 (IntAct/BioGRID) [PMID 25798074]; ZGRF1 (IntAct/BioGRID) [PMID 25798074]; ZKSCAN5 (BioGRID) [PMID 25798074]; ZMYM4 (IntAct/BioGRID) [PMID 25798074]; ZNF462 (IntAct/BioGRID) [PMID 25798074]; ZNF487 (IntAct/BioGRID) [PMID 25798074]; ZNF665 (IntAct/BioGRID) [PMID 25798074]; ZNF670 (IntAct/BioGRID) [PMID 25798074]; ZNG1A (IntAct/BioGRID) [PMID 26186194, 28514442, 33961781]; ZNG1B (BioGRID) [PMID 26186194, 33961781]; ZYX (IntAct/BioGRID) [PMID 25798074].